Transcription factor: ZNF385C (zinc finger protein 385C)
Species: Homo sapiens
Database: ChEA3 tissue library, lymphatic
Content: genes co-expressed with the factor in samples of this tissue

Co-expressed genes (300):
XKR4, ZNF839, IL21R, SUZ12P1, ADPRHL1, HEATR4, RP11-466F5.6, MYOM3, SLCO5A1, DNAJB13, BCORP1, RP11-551L14.8, KRTAP5-11, RP11-645C24.4, NFATC3, SPDYE15, ZNF718, PPP2R2D, ANTXRLP1, AP000304.12, RP3-370M22.8, CCL27, AGAP13P, LGALS17A, TRIM17,
SFTA3, STARD5, CHRNA5, RP11-613H2.1, MS4A15, CLCA4, TEX21P, ANKRD62P1, MED28P7, TRAV8-3, LIAT1, RP11-141C7.5, ANTXRL, KCNIP2, AC090958.5, ZC3H12B, AC131097.4, ZNF154, KCNE5, NKX2-1, FGF11, ACSM5P1, RP11-451G4.2, TRBV27, MAPK15,
ENPP7P4, GTF2IP12, SPINK7, LMO7, TRDJ2, ZNF785, AC243587.1, HMGN2P5, CDX1, ZC3H6, ZNF337, RP11-404O13.4, RIOX1, OR10R3P, OR10R2, TRAJ53, SLC71A3P, ZNF512, CXorf49, CXorf49B, RP11-248C1.3, RP11-402P6.9, TRAJ54, ZNF550, HAUS5,
MAZ, TRBV11-3, RP11-69A21.2, FAM238B, AC007228.8, RP11-508N22.9, RP11-643G16.4, RP11-794P6.2, ATP6AP1L, IGHVII-44-2, LDC1P, RPL29P23, RP11-403F21.4, SPDYE5, IDSP1, TRBV11-1, PTP4A1P6, KIF28P, SPDYE18, RPL7P42, RP11-252A24.2, RP11-402P6.13, RP11-192I24.1, TG, PGAM2,
RP11-100G15.12, OFD1P6Y, H1-12P, RP11-100G15.10, RP5-1065J22.4, PRIM2, OR7E106P, CTD-3105H18.18, ANOS2P, PRSS3P3, AC092573.2, SGO1, ZNF345, HLA-L, TBC1D26, FDPSP7, CHFR, ENPP7P3, LAT, BLID, CALML3, KLF17P2, AC007389.1, ENPP7P14, FAM25A,
RP11-294C11.3, STPG4, MUC22, IGHV3-35, PARGP1, ZNF383, TRAJ42, RP11-157F24.1, ZNF969P, HMGN2P28, FOXN3, OR10G2, OVOL1, RP11-204M4.2, MCRIP2P1, RP11-206L10.8, TRAV8-5, SSUH2, RP11-301M17.1, KIZ, RP11-106M3.2, RPL23AP2, RP11-15B24.3, LRRC77P, IQCC,
RP11-1396O13.1, SHISA6, CROCCP2, ANKFN1, UBE2Q2P11, RRN3P3, OR1R1, GAPDHS, GPR61, FGF10, C20orf204, RP11-119F19.4, ADAM6, RP11-58E21.1, XKR5, RNASE7, MRLN, FAM86HP, RP11-475I24.9, OR7E126P, RP1-274L7.4, CFAP99, AL450992.6, HCG9P5, BMS1P2,
LY6L, RP11-119D9.4, RHOXF1P1, AC005154.7, RP11-986G18.3, RP5-875O13.6, RP13-726E6.2, WEE2, GJB4, DET1, CCDC179, AC092835.2, RP11-89K11.1, SPTLC1P1, RP11-1221G12.2, EIF4ENIF1, RP11-15H20.8, SHQ1, AC006116.20, ERVK3-1, TINCR, CYP4F35P, RP4-533D7.3, HMGB3P20, TTC36,
ERICH6, BMP8A, DEFB109B, FAM238A, CTD-2104P17.1, SPDYE1, ANXA8L1, RP6-24A23.6, RP1-283E3.4, RP11-128B16.5, RP13-16H11.9, OR3A3, CHMP4A, LINC00680, ZNF596, RP1-302G2.5, RP11-274B21.13, LASP1NB, RP11-496H1.1, SAPCD1, OR5E1P, CSNK1G1, MRPS31P5, OR2A4, RP11-885B4.2,
RP11-274B21.12, LMO7DN, IQANK1, TM4SF19, ENPP7P1, AGAP7P, PAGE2B, MIPEPP3, FAM86FP, FAM3D, RP11-1023L17.1, SCN3A, RP11-157L3.6, IDI2, WASHC2FP, AC130709.1, HLA-DQB2, CTD-2547E10.6, RP5-1063M23.3, ADIPOQ, FUT4, CTD-2313N18.7, AC003958.1, KRT41P, MYH7,
CCDC183, CEP164P1, PGBD4P3, GTF2IP7, TRGV2, RP11-303G3.6, NUMA1, ENPP7P2, ZC3H10, TRIM26BP, AC068279.3, IGLL1, CDIPTOSP, RP1-172N19.1, TAC4, TDH, LCT, FIGNL2, RP3-465N24.5, CCDC33, CHST4, RP11-346J10.2, TIMM23B, RP11-392E22.9, ACYP2,
SPDYE6, MKRN3, ATP2A1, ARMH4, KIF27, PFN1P8, GLUD1P6, RFX4, ERLEC1P1, MRPS31P4, RPSAP41, CREB1, ABTB3, RP11-384K6.6, CASP8AP2, MLLT11, THUMPD3, ENPP7P7, ZNF765, XXBAC-B33L19.15, WASHC2EP, CA3, FAM25BP, TMEM265, NBPF1
